Organism: Bos taurus
Source: Gene Ontology annotations
Aspect: molecular function
Evidence codes: IEA electronic annotation

Genes annotated directly (3):
- NGFR: enables, IEA
- NTRK1 (neurotrophic receptor tyrosine kinase 1): enables, IEA
- PCSK6 (proprotein convertase subtilisin/kexin type 6): enables, IEA

GO term: nerve growth factor binding
Binding to nerve growth factor (NGF).
Identifier: GO:0048406
Synonyms: beta-nerve growth factor binding; NGF binding
Parent terms: is a neurotrophin binding
